Organism: Homo sapiens
Source: ChEA3, ARCHS4 co-expression library
Content: the 300 genes whose expression follows the factor's most closely across public RNA-seq samples

Co-expressed genes (300):
PSG3, PSG6, PSG4, PSG8, PSG9, PSG11, CSH2, GH2, ADAM12, PSG1, CSH1, LGALS13, SVEP1, PAPPA, HSD3B1, KISS1, CSHL1, ISM2, PAPPA2, ERVW-1, EBI3, GPR78, HSD17B1, SIGLEC6, CGB5,
RASA1, CGB8, PSG5, CGB3, PSG7, CYP19A1, PAGE4, STS, TRPV6, FOXO4, HSD17B1P1, SLC22A11, SPTLC3, ENDOU, COBLL1, MBNL3, RPTOR, LNPEP, SH3TC2, AFF1, VGLL3, CRYBG1, PIK3R6, ATP10D, ZNF471,
ALPP, IRF8, TFPI2, SLC43A2, XAGE2, CLEC4C, DACT2, CCDC125, CGA, FAM228B, TACC2, SEMA7A, LVRN, GRAMD2A, CRYBG2, LGALS14, TNFRSF13B, XAGE3, FBXO15, CDYL2, RHOBTB1, HTRA4, LIMD1, IKZF2, PLAC1,
LILRA4, MAN1C1, EFCAB3, FCER2, SZT2, GTF2IP12, KMT2C, POU2AF1, CAPN6, SEMA3B, WDFY4, FRK, GADL1, SLC22A25, MYORG, FCRL5, TIGD1, HLA-DQA1, GJA5, GTF2IP20, DPY19L2P2, IRF7, KIAA0040, TRIM42, PTP4A1P7,
GPR15, VGLL1, AKR1B15, B4GALNT2, HVCN1, SPATA31A3, KIAA1328, ZNF670-ZNF695, MAGEA8, CLEC17A, BCL2, TINCR, GABRE, ALPK1, ERVFRD-1, CGB7, TBC1D3B, CYB5R4, RPAP2, SPATA3, ACKR2, F8A2, RILPL2, FNBP1, PRR30,
TBC1D1, CFAP69, WTIP, INSL6, SPATA31D5P, INSL4, TPH2, TBC1D28, TXNDC2, DDHD1, GDPD5, TRIM40, CYP11A1, SPATA31D1, TFEB, FAM187B, ADAM32, LY75, ACOT11, POLR1HASP, NRK, NIBAN3, BMP1, GIGYF2, TEX9,
SLC2A11, INTU, PSG10P, CFLAR, SPATA31F1, KIF2B, GARIN3, SRRM5, DAPK1, ATP9B, DLG5, SMG1P1, ACSS1, NPIPB4, DOCK2, GARIN6, KYNU, POTEC, TMEM212, MTRNR2L11, GARIN5B, RASEF, IRF4, SPATA31C1, PRKCZ,
AKAP13, GOLGA6B, ADAM6, SPATA31A1, VAV3, LINC01347, ACTRT2, TCAF2, CD22, TSSK2, ABCA9, ADAMTSL4, CLIP1, SPATA31C2, CCDC122, IGFL4, SMCP, CLN5, ADAMTSL3, FCRLA, SLC13A4, RDH16, MCOLN2, SNX29, MPEG1,
LRRC37A6P, UBQLNL, ANKRD33B, CABS1, TEX35, TPPP2, SPIB, SMG1P3, BLNK, NSUN4, GOLGA6L22, CIITA, SPATA31F2P, MKNK2, SMARCA2, NIN, GSG1, GOLGA6D, SPATA31D3, CAPS2, ACSBG2, DUSP21, MBD2, PRM2, FLT4,
ENTPD1, FHDC1, TNFRSF8, AKAP4, CD79A, AICDA, SLC15A4, PARP14, CCDC54, RNF151, FSIP2, SYNE3, TLR9, GOLGA6L7, BLK, ZBTB32, MIPOL1, DAB2, NXNL2, GOLGA6L10, CCDC196, CCDC169, PSD4, HELB, DNAJB8,
XAF1, ACTL7B, SPPL2C, CHFR, MUC15, HOMER2P2, FAM13A, CD80, SPANXN5, KRT23, RFTN1, REXO1L1P, GOLGA6L2, WDPCP, VPS13D, BPIFA3, GARIN1B, TBC1D3P1, APOL4, MTMR10, EPS8L1, IGKJ3, ALMS1, SPATA32, TBC1D3F,
MED9, ACER2, DOCK8, UBR5, COXFA4, RGPD1, DDX43P1, TMEM191C, SPATA31E1, CYB5R5, SECISBP2L, ASB3, NUP210P1, TBC1D3G, UBQLN3, FSCB, TSSK1B, CCDC144A, LCP1, PLCG2, ZNF37A, TBC1D3P2, ODF1, HERC1, CECR7

Transcription factor: ZFAT (zinc finger and AT-hook domain containing)
